ZBTB7B (zinc finger and BTB domain containing 7B)
Homo sapiens, ChEA3 tissue library, lymphatic

Content: genes co-expressed with the factor in samples of this tissue

Co-expressed genes (300):
GLI4, PRKACA, MROH6, RP5-966M1.6, IDUA, RXRA, SLC17A9, SLC33A2, OR10J6P, TPRN, GRAMD4, HAL, MTND4P19, NOL3, ITIH4, KNDC1, MCRIP2, MTG2, MUC13, MST1, PILRB, CHRD, FBXL21P, ACBD4, CPS1,
SALL1, NGEF, SLC12A7, SDCBP2, PCK1, EPS8L2, GCKR, ACADVL, WASH6P, DHX34, FCSK, UCN, RIDA, FAM3A, CAMSAP3, SLC16A14, PAH, GPT2, HPN, KIFC2, PAEP, EME2, ARG1, ASPG, ACAP3,
SMUG1P1, AGT, VPS9D1, GPT, SHROOM1, APOE, ARHGEF10L, NOXA1, SDS, C5, COMTD1, DUS1L, CDA, CTB-96E2.2, ZFTRAF1, FOXA2, KAAG1, FLAD1, C2, PIGQ, HGD, A1CF, ASS1, SHARPIN, FBXL6,
HSF4, ANO8, ABCC6, POR, CDK10, UNC5CL, DECR2, ABCC2, TMEM175, FGB, TYMP, NAPRT, ECHDC2, MMP15, ARSL, APCS, TMEM129, REEP6, FGFR4, SLC67A1, ARHGEF16, ESRRA, ANTKMT, CYBA, UBALD1,
ABCC6P1, TSC2, FASTK, RP11-5A19.5, ASL, SELENOO, GREM2, SHC2, MSRB1, GOT1, C4BPB, C2orf72, MATCAP1, MST1L, ASPSCR1, MRPL41, ZACN, DGAT1, CLUH, F5, CYP2C8, CEBPB, NR1H4, DEFB1, CYP2C18,
SNORC, APOB, ACY1, TRMT112P4, F7, HGH1, FAM20C, TMEM161A, RP11-248B24.5, SLC13A5, FAM174C, SLC43A1, CAPN15, AJM1, GRB14, TOM1, ORM1, SDC1, PLIN5, MAT1A, RP11-618I10.2, TBC1D17, RP11-736N17.9, NAXD, RP11-132A1.6,
VTN, ASPHD1, RP11-400G3.5, LDHD, INF2, MOGAT1, QTRT1, NRBP2, LCN12, COQ4, ACAD10, RP11-70K10.2, LONP1, NECAB3, MT1P1, CYP2C9, DACT2, AC007881.4, ASGR2, CC2D1A, ATP1B1, DNAJC22, SLC7A2, ZDHHC11, TESC,
FOXQ1, PNKD, KYAT1, TMEM184A, PAM16, SLC67A1-AS, TMEM198B, PAK3, NRG2, CDHR2, ORM2, NPEPL1, TAT, RP11-299H22.3, LBP, ACNATP, SIRT6, GHRHR, PPARGC1A, IGSF8, FGA, PPP1R16A, GAA, LSR, MZF1,
PITPNM1, HDAC10, CPLX2, DRC8, TRIM55, MLXIPL, ITIH3, ADSS1, PBLD, DHODH, LCAT, APOC4-APOC2, ABAT, WDR13, ASGR1, FGG, LLGL2, TELO2, PEX6, ABCC3, ALDH8A1, GOLT1A, EPS8L3, APOC1, HAGH,
MST1P2, SHFL, DCDC2, RARA, CFB, APOC2, HNF1A, GUCA2B, C8G, CFHR2, C8A, ENTPD8, AC009963.3, GJB1, SERPINA10, DOK4, RP11-740C1.2, GK, GMPPA, FNDC4, LRRC26, ZFYVE27, AMDHD1, HPD, HOOK2,
DNER, ABHD8, MAMDC4, TRIM8, HYAL1, TTC38, GDA, FBXW5, ABCG5, CTH, SCARB1, ITIH2, FBRSL1, MGST1, PMPCA, RASD1, TGM3, VPS4A, ZNF513, HPX, CLCN7, C11orf24, CFHR1, SLC25A18, ERLN,
RP11-959F10.6, C4B, ARL14, LYPD1, AC005336.4, CALML6, PDF, HKDC1, BRAT1, VASN, C4A, ACAA1, CHCHD10, LRRC14, WBP2, BCL3, NAT2, KLHL29, C3P1, C8B, PC, OAT, FBXL8, MRPL42P4, MRPL55
